Mycobacterium avium complex disease
Xenopus laevis, Alliance of Genome Resources disease annotations

A primary bacterial infectious disease that results in infection, has material basis in Mycobacterium avium complex (MAC), which is transmitted by inhalation or transmitted by ingestion of via the respiratory or gastrointestinal tract respectively. The bacteria cause disseminated infection in HIV infected people, while pulmonary disease in immunocompetent persons.

Identifier: DOID:2755
Synonyms: Infection due to Mycobacterium intracellulare; MAC disease; Mycobacterium avium complex; Mycobacterium avium infection; Mycobacterium Avium-Intracellulare Infection; Mycobacterium intracellulare Infection
Parent terms: is a primary bacterial infectious disease; is a Nontuberculous Mycobacterium Infections
Evidence codes: IEA electronic annotation

Associated genes (9):
- adipoq.L (adiponectin, C1Q and collagen domain containing L homeolog): marker via orthology, IEA based on ADIPOQ (Hsa)
- adipoq.S (adiponectin, C1Q and collagen domain containing S homeolog): marker via orthology, IEA based on ADIPOQ (Hsa)
- cxcl8a.L (C-X-C motif chemokine ligand 8a gene 1 L homeolog): marker via orthology, IEA based on CXCL8 (Hsa)
- cxcl8a.S (C-X-C motif chemokine ligand 8a gene 1 S homeolog): marker via orthology, IEA based on CXCL8 (Hsa)
- gc.S (group-specific component (vitamin D binding protein) S homeolog): marker via orthology, IEA based on GC (Hsa)
- tnf.L (tumor necrosis factor L homeolog): marker via orthology, IEA based on TNF (Hsa)
- tnf.S (tumor necrosis factor S homeolog): marker via orthology, IEA based on TNF (Hsa)
- vdr.L (vitamin D receptor L homeolog): marker via orthology, IEA based on VDR (Hsa)
- vdr.S (vitamin D receptor S homeolog): marker via orthology, IEA based on VDR (Hsa)
